ZDBF2
Homo sapiens, miEAA, miRTarBase mature

microRNAs (13):
- hsa-miR-1247-3p
- hsa-miR-148a-5p
- hsa-miR-3689d
- hsa-miR-377-5p
- hsa-miR-4746-3p
- hsa-miR-493-5p
- hsa-miR-6086
- hsa-miR-610
- hsa-miR-6134
- hsa-miR-6799-5p
- hsa-miR-6851-5p
- hsa-miR-6880-5p
- hsa-miR-7847-3p
